# positive regulation of alpha-beta T cell proliferation

Organism: Canis lupus familiaris
Source: Gene Ontology annotations
Aspect: biological process
Evidence codes: IEA electronic annotation

Any process that activates or increases the frequency, rate or extent of alpha-beta T cell proliferation.

Genes annotated directly (1):
- CCR2 (C-C motif chemokine receptor 2): involved in, IEA

Further genes annotated to more specific terms (5):
PTPN22, IL23A, TGFBR2, IL12B, RASAL3

Identifier: GO:0046641
Synonyms: positive regulation of alpha-beta T lymphocyte proliferation; positive regulation of alpha-beta T-cell proliferation; positive regulation of alpha-beta T-lymphocyte proliferation; up regulation of alpha-beta T cell proliferation; up-regulation of alpha-beta T cell proliferation; upregulation of alpha-beta T cell proliferation
Parent terms: is a positive regulation of T cell proliferation; is a positive regulation of alpha-beta T cell activation; is a regulation of alpha-beta T cell proliferation
Regulates: positively regulates alpha-beta T cell proliferation
Child terms with annotated genes: positive regulation of NK T cell proliferation (3); positive regulation of CD4-positive, alpha-beta T cell proliferation (1); positive regulation of CD8-positive, alpha-beta T cell proliferation (1)
